Organism: Homo sapiens
Source: Harmonizome dataset DisGeNET Gene-Disease Associations
Set type: disease
Association: gene-disease associations curated from genetic association studies
Measurement: genetic association by data aggregation from genome-wide association and other genetic association studies

Genes (20):
- UGCG (UDP-glucose ceramide glucosyltransferase)
- TNF (tumor necrosis factor)
- HEXA (hexosaminidase subunit alpha)
- HHEX (hematopoietically expressed homeobox)
- NPC2 (NPC intracellular cholesterol transporter 2)
- UBC (ubiquitin C)
- SNCB (synuclein beta)
- APP (amyloid beta precursor protein)
- IL15 (interleukin 15)
- RPS27A (ribosomal protein S27a)
- HEXB (hexosaminidase subunit beta)
- GLB1 (galactosidase beta 1)
- NPTX1 (neuronal pentraxin 1)
- ARSA (arylsulfatase A)
- MIP (major intrinsic protein of lens fiber)
- GM2A (ganglioside GM2 activator)
- HEXD (hexosaminidase D)
- UCHL1 (ubiquitin C-terminal hydrolase L1)
- OGA (O-GlcNAcase)
- CCL3 (C-C motif chemokine ligand 3)

Gene set: Sandhoff Disease
OMIM mapping confirmed by DO. [SN]. (Human Disease Ontology, DOID_3323)
Link: https://www.disgenet.org/browser/0/1/0/C1849320
